mitochondrial protein catabolic process (GO:0035694)
Mus musculus, miEAA, GO Annotations indirect mature

microRNAs (10):
mmu-miR-221-3p, mmu-miR-340-5p, mmu-miR-3066-5p, mmu-miR-712-5p, mmu-miR-205-5p, mmu-miR-181a-5p, mmu-miR-26a-5p, mmu-miR-758-3p, mmu-miR-380-5p, mmu-miR-210-5p
